Organism: Homo sapiens
Source: DSigDB
Evidence: PubChem bioassay activity

Targets (12):
- DRD1 (dopamine receptor D1)
- DRD2 (dopamine receptor D2)
- DRD3 (dopamine receptor D3): Potency 0.3981 uM
- GFER (growth factor, augmenter of liver regeneration): AC50_uM 4.735 uM
- HSP90AA1 (heat shock protein 90 alpha family class A member 1)
- HTR5A (5-hydroxytryptamine receptor 5A)
- KCNH2 (potassium voltage-gated channel subfamily H member 2): Potency 7.9433 uM
- MLLT3 (MLLT3 super elongation complex subunit)
- MPHOSPH8 (M-phase phosphoprotein 8): Potency 39.8107 uM
- SLC12A5 (solute carrier family 12 member 5)
- SMARCA2 (SWI/SNF related BAF chromatin remodeling complex subunit ATPase 2)
- TDP1 (tyrosyl-DNA phosphodiesterase 1): Potency 16.3601 uM

Compound: Chloro-APB hydrobromide
